# GOBP_CELLULAR_RESPONSE_TO_RADIATION

Organism: Homo sapiens
Source: MSigDB 2026.2.Hs, GO biological process

cellular response to radiation

Members (162):
ACTR5, AQP1, ARR3, ATF4, ATM, ATR, AURKB, BABAM2, BAK1, BARD1, BLM, BRCA1, BRCA2, BRCC3, CAMKMT, CASP9, CDKN1A, CERS1, CLOCK, CNOT12, COPS9, CRIP1, CRY1, CRY2, CRYAB,
CUL4A, CUL4B, CYBA, DDB1, DDB2, DHX36, DSG1, ECT2, EEF1D, EGR1, EIF2AK4, EIF2S1, ELK1, ERCC1, ERCC4, FBXW7, FIGNL1, GADD45A, GATA3, GNAT1, GNAT2, GPR52, GPR88, GRB2, GRK1,
GRK4, GRK7, GUCY2D, GUCY2F, H2AC25, HRAS, HSF1, HUS1, HYAL1, HYAL2, HYAL3, IFI16, INO80, INTS7, KDM1A, KDM4D, LCN2, LIG4, MAP3K20, MAPK11, MAPK13, MAPK14, MC1R, MDM2, METTL3,
MFAP4, MIR21, MME, MMP1, MMP2, MMP3, MMP9, MYC, N4BP1, NEDD4, NET1, NIPBL, NLRP1, NMT1, NMT2, NOC2L, NPM1, NSMCE3, NUCKS1, OPN1LW, OPN1MW, OPN1MW2, OPN1MW3, OPN1SW, OPN3,
OPN4, OPN5, PARP1, PARTICL, PCNA, PDE6A, PDE6B, PDE6C, PDE6H, POLD3, POLK, PPID, PRAP1, PRKCD, PTPRK, RAD1, RAD51, RAD51AP1, RAD9A, RAD9B, RBX1, RGR, RGS9, RHBDD1, RHNO1,
RHO, RHOB, RPL26, RRH, RUVBL2, SAG, SDE2, SFRP1, SFRP2, SIRT1, SLC24A2, SLC24A4, SMPD1, SPIDR, ST20, STK11, SWI5, TAF1, TANK, TGFB1, TIMP1, TMEM109, TMEM161A, TNF, TP53,
TRIAP1, TRPM1, TSPYL5, USP28, WRN, XPA, XPC, XRCC5, XRCC6, YAP1, YY1, ZBTB1

Exact source: GO:0071478
